breast cancer
Homo sapiens, Harmonizome dataset DISEASES Experimental Gene-Disease Association Evidence Scores

A thoracic cancer that originates in the mammary gland. (Human Disease Ontology, DOID_1612)

Set type: disease
Association: gene-disease associations by integrating evidence from experimental studies
Measurement: genetic association by data aggregation from genome-wide association and other genetic association studies

Genes (125):
- CCND1 (cyclin D1)
- MRPS30 (mitochondrial ribosomal protein S30)
- MAP3K1 (mitogen-activated protein kinase kinase kinase 1)
- POU5F1B (POU class 5 homeobox 1B)
- SHBG (sex hormone binding globulin)
- CDYL2 (chromodomain Y like 2)
- ADAM29 (ADAM metallopeptidase domain 29)
- DNAJC1 (DnaJ heat shock protein family (Hsp40) member C1)
- DIRC3 (disrupted in renal carcinoma 3)
- PGPEP1 (pyroglutamyl-peptidase I)
- ELL (elongation factor for RNA polymerase II)
- HNF4G (hepatocyte nuclear factor 4 gamma)
- EBF1 (EBF transcription factor 1)
- KCNU1 (potassium calcium-activated channel subfamily U member 1)
- MLLT10 (MLLT10 histone lysine methyltransferase DOT1L cofactor)
- ERBB4 (erb-b2 receptor tyrosine kinase 4)
- PAX9 (paired box 9)
- MDM4 (MDM4 regulator of p53)
- ITPR1 (inositol 1,4,5-trisphosphate receptor type 1)
- UST (uronyl 2-sulfotransferase)
- SNX32 (sorting nexin 32)
- LSP1 (lymphocyte specific protein 1)
- ARHGEF5 (Rho guanine nucleotide exchange factor 5)
- TERT (telomerase reverse transcriptase)
- AQP4 (aquaporin 4)
- ZNF221 (zinc finger protein 221)
- CCDC88C (coiled-coil and HOOK domain protein 88C)
- TOX3 (TOX high mobility group box family member 3)
- BABAM1 (BRISC and BRCA1 A complex member 1)
- EMID1 (EMI domain containing 1)
- ZMIZ1 (zinc finger MIZ-type containing 1)
- FOXQ1 (forkhead box Q1)
- RANBP9 (RAN binding protein 9)
- TBX5 (T-box transcription factor 5)
- KLF4 (KLF transcription factor 4)
- STXBP4 (syntaxin binding protein 4)
- LGR6 (leucine rich repeat containing G protein-coupled receptor 6)
- RALY (RALY heterogeneous nuclear ribonucleoprotein)
- DLX2 (distal-less homeobox 2)
- PEX14 (peroxisomal biogenesis factor 14)
- PTHLH (parathyroid hormone like hormone)
- FGFR2 (fibroblast growth factor receptor 2)
- DCLRE1B (DNA cross-link repair 1B)
- TGFBR2 (transforming growth factor beta receptor 2)
- SLC4A7 (solute carrier family 4 member 7)
- PDE4D (phosphodiesterase 4D)
- CHST9 (carbohydrate sulfotransferase 9)
- TCF7L2 (transcription factor 7 like 2)
- RNF146 (ring finger protein 146)
- CDCA7 (cell division cycle associated 7)
- TET2 (tet methylcytosine dioxygenase 2)
- ANKLE1 (ankyrin repeat and LEM domain containing 1)
- ATF7IP (activating transcription factor 7 interacting protein)
- FTO (FTO alpha-ketoglutarate dependent dioxygenase)
- AREG (amphiregulin)
- BRCA2 (BRCA2 DNA repair associated)
- LRMDA (leucine rich melanocyte differentiation associated)
- SIAH2 (siah E3 ubiquitin protein ligase 2)
- ZNF365 (zinc finger protein 365)
- RAD51B (RAD51 paralog B)
- CCDC170 (coiled-coil domain containing 170)
- NEK10 (NIMA related kinase 10)
- OSR1 (odd-skipped related transcription factor 1)
- EIF3H (eukaryotic translation initiation factor 3 subunit H)
- SOS2 (SOS Ras/Rho guanine nucleotide exchange factor 2)
- TNIP3 (TNFAIP3 interacting protein 3)
- HSCB (HscB mitochondrial iron-sulfur cluster cochaperone)
- GLG1 (golgi glycoprotein 1)
- HTR1E (5-hydroxytryptamine receptor 1E)
- EHD3 (EH domain containing 3)
- CYP19A1 (cytochrome P450 family 19 subfamily A member 1)
- GDI2 (GDP dissociation inhibitor 2)
- CETN3 (centrin 3)
- TNNT3 (troponin T3, fast skeletal type)
- BUB3 (BUB3 mitotic checkpoint protein)
- TCL1A (TCL1 family AKT coactivator A)
- TBC1D2B (TBC1 domain family member 2B)
- SERPINA6 (serpin family A member 6)
- WNT4 (Wnt family member 4)
- DGKH (diacylglycerol kinase eta)
- SNX17 (sorting nexin 17)
- ESR1 (estrogen receptor 1)
- PTMA (prothymosin alpha)
- FHIT (fragile histidine triad diadenosine triphosphatase)
- PTPN4 (protein tyrosine phosphatase non-receptor type 4)
- DIAPH3 (diaphanous related formin 3)
- MRTFA (myocardin related transcription factor A)
- ATE1 (arginyltransferase 1)
- ROPN1L (rhophilin associated tail protein 1 like)
- PLEKHA8 (pleckstrin homology domain containing A8)
- SNED1 (sushi, nidogen and EGF like domains 1)
- FHOD3 (formin homology 2 domain containing 3)
- BEST1 (bestrophin 1)
- GPC5 (glypican 5)
- TENT5A (terminal nucleotidyltransferase 5A)
- GRM7 (glutamate metabotropic receptor 7)
- ADAMTS16 (ADAM metallopeptidase with thrombospondin type 1 motif 16)
- LMOD1 (leiomodin 1)
- CADPS (calcium dependent secretion activator)
- ZNF407 (zinc finger protein 407)
- GALC (galactosylceramidase)
- MYOCD (myocardin)
- PRSS55 (serine protease 55)
- PLXNC1 (plexin C1)
- ASB13 (ankyrin repeat and SOCS box containing 13)
- SLC45A1 (solute carrier family 45 member 1)
- OSBPL6 (oxysterol binding protein like 6)
- DCLK1 (doublecortin like kinase 1)
- PELI1 (pellino E3 ubiquitin protein ligase 1)
- USH2A (usherin)
- CDON (cell adhesion associated, oncogene regulated)
- ROBO2 (roundabout guidance receptor 2)
- DOCK4 (dedicator of cytokinesis 4)
- ZNF577 (zinc finger protein 577)
- NWD2 (NACHT and WD repeat domain containing 2)
- BCAS3 (BCAS3 microtubule associated cell migration factor)
- ELMO1 (engulfment and cell motility 1)
- NXPH2 (neurexophilin 2)
- CYP4B1 (cytochrome P450 family 4 subfamily B member 1)
- RELN (reelin)
- HCN1 (hyperpolarization activated cyclic nucleotide gated potassium channel 1)
- RBMS3 (RNA binding motif single stranded interacting protein 3)
- PCSK1 (proprotein convertase subtilisin/kexin type 1)
- TLR6 (toll like receptor 6)
- GALNT15 (polypeptide N-acetylgalactosaminyltransferase 15)
